Corynebacterium diphtheriae NCTC 13129: curated Gene Ontology annotations
Source: UniProt-GOA
Evidence codes: IMP mutant phenotype; IPI physical interaction; ISS sequence or structural similarity

2-methylisocitrate dehydratase activity (molecular function, GO:0047456)
- acn (Aconitate hydratase A): enables, ISS

4 iron, 4 sulfur cluster binding (molecular function, GO:0051539)
- acn: enables, ISS

DNA binding (molecular function, GO:0003677)
- acnR (HTH-type transcriptional repressor AcnR): enables, ISS

SH3 domain binding (molecular function, GO:0017124)
- dtxR (Diphtheria toxin repressor): enables, IMP PMID:10339551

aconitate hydratase activity (molecular function, GO:0003994)
- acn: enables, ISS

identical protein binding (molecular function, GO:0042802)
- dtxR: enables, IPI with UniProtKB:P0DJL7 PMID:10339551
- tox (Diphtheria toxin): enables, IPI with UniProtKB:Q6NK15 PMID:20050921

mRNA 3'-UTR binding (molecular function, GO:0003730)
- acn: enables, ISS

mRNA binding (molecular function, GO:0003729)
- acn: enables, ISS

magnesium ion binding (molecular function, GO:0000287)
- acnR: enables, ISS

quinol-cytochrome-c reductase activity (molecular function, GO:0008121)
- qcrC (Cytochrome bc1 complex cytochrome c subunit): enables, ISS
- qcrB (Cytochrome bc1 complex cytochrome b subunit): enables, ISS

plasma membrane (cellular component, GO:0005886)
- lysE (Lysine exporter LysE): located in, ISS

propionate catabolic process (biological process, GO:0019543)
- acn: involved in, ISS

regulation of DNA-templated transcription (biological process, GO:0006355)
- ripA (HTH-type transcriptional regulator RipA): involved in, ISS
- acnR: involved in, ISS

tricarboxylic acid cycle (biological process, GO:0006099)
- acn: involved in, ISS
